pyrimidine ribonucleoside monophosphate metabolic process
Canis lupus familiaris, Gene Ontology annotations

The chemical reactions and pathways involving pyrimidine ribonucleoside monophosphate, a compound consisting of a pyrimidine base linked to a ribose sugar esterified with phosphate on the sugar.

Identifier: GO:0009173
Synonyms: pyrimidine ribonucleoside monophosphate metabolism
Parent terms: is a pyrimidine nucleoside monophosphate metabolic process
Child terms with annotated genes: pyrimidine ribonucleoside monophosphate biosynthetic process (7); pyrimidine ribonucleoside monophosphate catabolic process (2); CMP metabolic process (5); TMP metabolic process (1); UMP metabolic process (8)
Aspect: biological process
Evidence codes: IEA electronic annotation

Genes annotated directly (1):
- CDA (cytidine deaminase): involved in, IEA

Further genes annotated to more specific terms (9):
- DHODH (dihydroorotate dehydrogenase (quinone))
- UCK1 (uridine-cytidine kinase 1)
- UCK2 (uridine-cytidine kinase 2)
- DPYS (dihydropyrimidinase)
- NT5C (5', 3'-nucleotidase, cytosolic)
- UMPS (uridine monophosphate synthetase)
- UCKL1 (uridine-cytidine kinase 1 like 1)
- CAD (carbamoyl-phosphate synthetase 2, aspartate transcarbamylase, and dihydroorotase)
- DCK (deoxycytidine kinase)
